microRNA set: ZNF24
Species: Homo sapiens
Database: miEAA, NPInter mature

microRNAs (42):
hsa-miR-588, hsa-miR-621, hsa-miR-199b-3p, hsa-miR-365a-3p, hsa-miR-2117, hsa-miR-34c-3p, hsa-miR-130b-3p, hsa-miR-1324, hsa-miR-329-3p, hsa-miR-1296-5p, hsa-miR-548c-3p, hsa-miR-1323, hsa-miR-188-3p, hsa-miR-4500, hsa-miR-520a-3p, hsa-miR-155-3p, hsa-miR-181d-5p, hsa-miR-378c, hsa-miR-298, hsa-miR-4458, hsa-miR-1227-3p, hsa-miR-603, hsa-miR-218-1-3p, hsa-miR-302a-3p, hsa-miR-34b-3p,
hsa-miR-222-3p, hsa-miR-4284, hsa-miR-1207-3p, hsa-miR-24-2-5p, hsa-miR-548o-3p, hsa-miR-1915-3p, hsa-miR-98-5p, hsa-miR-139-3p, hsa-miR-2115-3p, hsa-miR-922, hsa-miR-489-3p, hsa-miR-3158-3p, hsa-miR-2116-3p, hsa-miR-4279, hsa-miR-877-3p, hsa-miR-633, hsa-miR-551b-3p
